GO term: dolichyl-phosphate-glucose-glycolipid alpha-glucosyltransferase activity
Species: Homo sapiens
Database: Gene Ontology annotations
Description: Catalysis of the transfer of an alpha-D-glucosyl residue from dolichyl-phosphate D-glucose into a membrane lipid-linked oligosaccharide.
Identifier: GO:0004583
Parent terms: is a glucosyltransferase activity
Child terms with annotated genes: dolichyl pyrophosphate Man9GlcNAc2 alpha-1,3-glucosyltransferase activity (1); dolichyl pyrophosphate Glc1Man9GlcNAc2 alpha-1,3-glucosyltransferase activity (1); dolichyl pyrophosphate Glc2Man9GlcNAc2 alpha-1,2-glucosyltransferase activity (2)
Aspect: molecular function
Evidence codes: TAS traceable author statement

Genes annotated directly (2):
- ALG8 (ALG8 alpha-1,3-glucosyltransferase): enables, TAS
- ALG6 (ALG6 alpha-1,3-glucosyltransferase): enables, TAS

Further genes annotated to more specific terms (2):
ALG10, ALG10B
